Organism: Homo sapiens
Source: Human Phenotype Ontology gene annotations

Genes with this phenotype in their diseases (4):
- CFAP45 (cilia and flagella associated protein 45): visceral heterotaxy 11 (OMIM:619608, 1/3)
- ERCC4 (ERCC excision repair 4, endonuclease catalytic subunit): Fanconi anemia complementation group Q (OMIM:615272, 1/2)
- IFT56 (intraflagellar transport 56): biliary, renal, neurologic, and skeletal syndrome (OMIM:619534, 2/7)
- GATA4 (GATA binding protein 4): atrioventricular septal defect 4 (OMIM:614430)

Phenotype: Primum atrial septal defect
An ostium primum atrial septal defect is located in the most anterior and inferior aspect of the atrial septum. The ostium primum refers to an anterior and inferior opening (ostium) within the septum primum, which divides the rudimentary atrium during fetal development. The ostium primum is normally sealed by fusion of the superior and inferior endocardial cushions around 5 weeks' gestation. Ostium primum defects result from a failure of the fusion of the embryologic endocardial cushion and septum primum.
Identifier: HP:0010445
Synonyms: Atrial septal defect, primum type; ostium primum ASD; Ostium primum atrial septal defect; Primum atrioventricular canal defect; Septum primum defect
Parent terms: is a Atrial septal defect
